microRNA set: CXorf56
Species: Homo sapiens
Database: miEAA, miRTarBase mature

microRNAs (38):
- hsa-miR-1270
- hsa-miR-1304-5p
- hsa-miR-1306-5p
- hsa-miR-1827
- hsa-miR-216a-5p
- hsa-miR-3190-5p
- hsa-miR-3926
- hsa-miR-3929
- hsa-miR-4478
- hsa-miR-4531
- hsa-miR-4649-3p
- hsa-miR-4722-5p
- hsa-miR-4740-3p
- hsa-miR-4768-3p
- hsa-miR-4772-3p
- hsa-miR-485-5p
- hsa-miR-548s
- hsa-miR-5690
- hsa-miR-571
- hsa-miR-579-3p
- hsa-miR-620
- hsa-miR-664b-3p
- hsa-miR-665
- hsa-miR-6736-3p
- hsa-miR-6746-5p
- hsa-miR-6771-3p
- hsa-miR-6771-5p
- hsa-miR-6787-3p
- hsa-miR-6808-5p
- hsa-miR-6849-3p
- hsa-miR-6880-5p
- hsa-miR-6884-5p
- hsa-miR-6890-3p
- hsa-miR-6893-5p
- hsa-miR-7160-5p
- hsa-miR-8071
- hsa-miR-92a-3p
- hsa-miR-940
